Organism: Drosophila melanogaster
Source: FlyEnrichr library GO Biological Process GeneRIF
Set type: genes linked to the term through PubMed papers that mention both

Genes (9):
- 192347
- Pgam5 (Phosphoglycerate mutase 5)
- foxo (forkhead box, sub-group O)
- Ire1 (Inositol-requiring enzyme-1)
- park (parkin)
- Xbp1 (X box binding protein-1)
- Pink1 (PTEN-induced putative kinase 1)
- CrebA (Cyclic-AMP response element binding protein A)
- Marf (Mitochondrial assembly regulatory factor)

Gene list: response to unfolded protein (GO:0006986)
